# monopolin complex

Organism: Candida albicans SC5314
Source: Gene Ontology annotations
Aspect: cellular component
Evidence codes: IBA biological aspect of ancestor

A protein complex required for clamping microtubule binding sites, ensuring orientation of sister kinetochores to the same pole (mono-orientation) during meiosis I. In the yeast S. cerevisiae this complex consists of Csm1p, Lrs4p, Hrr25p and Mam1p; in S. pombe Psc1 and Mde4 have been identified as subunits.

Genes annotated directly (1):
- CSM1: part of, IBA

Identifier: GO:0033551
Parent terms: is a protein-containing complex; part of kinetochore
